Autosomal Dominant Deafness 4
Rattus norvegicus, Rat Genome Database disease ontology annotations

Identifier: DOID:9005230
Synonyms: DFNA4
Parent terms: is a autosomal dominant nonsyndromic deafness
Evidence codes: ISO sequence orthology

Genes annotated directly (1):
- Myh14 (myosin heavy chain 14): ISO from ClinVar PMID:25741868
